auditory neuropathy and optic atrophy
Mus musculus, Alliance of Genome Resources disease annotations

A multiple mitochondrial dysfunctions syndrome characterized by bilateral auditory neuropathy and optic atrophy that has material basis in homozygous or compound heterozygous mutation in the FDXR gene on chromosome 17q25.

Identifier: DOID:0070735
Synonyms: ANOA; AUDITORY NEUROPATHY-OPTIC ATROPHY SYNDROME; FDXR-related condition; MMDS9A; multiple mitochondrial dysfunctions syndrome 9A
Parent terms: is a autosomal recessive disease; is a multiple mitochondrial dysfunctions syndrome; is a vestibulocochlear nerve disease; is a Auditory Neuropathy; is a Hereditary Optic Atrophies
Evidence codes: IEA electronic annotation

Associated genes (1):
- Fdxr (ferredoxin reductase): implicated via orthology, IEA based on FDXR (Hsa)
